# CRK

Organism: Homo sapiens
Source: miEAA, miRTarBase mature

microRNAs (167):
hsa-let-7c-5p, hsa-let-7e-5p, hsa-miR-1-3p, hsa-miR-106a-5p, hsa-miR-106b-3p, hsa-miR-106b-5p, hsa-miR-10a-5p, hsa-miR-10b-5p, hsa-miR-1184, hsa-miR-1207-3p, hsa-miR-1257, hsa-miR-125a-5p, hsa-miR-126-3p, hsa-miR-126-5p, hsa-miR-1260b, hsa-miR-1267, hsa-miR-127-5p, hsa-miR-1273h-3p, hsa-miR-129-1-3p, hsa-miR-1304-3p, hsa-miR-1306-5p, hsa-miR-132-3p, hsa-miR-135b-3p, hsa-miR-138-2-3p, hsa-miR-142-5p,
hsa-miR-15a-5p, hsa-miR-15b-5p, hsa-miR-16-5p, hsa-miR-17-5p, hsa-miR-186-5p, hsa-miR-190a-3p, hsa-miR-1910-3p, hsa-miR-1915-3p, hsa-miR-192-5p, hsa-miR-195-5p, hsa-miR-205-3p, hsa-miR-206, hsa-miR-20a-5p, hsa-miR-20b-5p, hsa-miR-2110, hsa-miR-215-5p, hsa-miR-216b-3p, hsa-miR-298, hsa-miR-302a-3p, hsa-miR-302b-3p, hsa-miR-302c-3p, hsa-miR-302d-3p, hsa-miR-302e, hsa-miR-3065-5p, hsa-miR-30a-3p,
hsa-miR-30c-1-3p, hsa-miR-30c-2-3p, hsa-miR-30d-3p, hsa-miR-30e-3p, hsa-miR-31-3p, hsa-miR-3140-3p, hsa-miR-3150a-3p, hsa-miR-3163, hsa-miR-3192-5p, hsa-miR-320a-3p, hsa-miR-320b, hsa-miR-320c, hsa-miR-320d, hsa-miR-329-3p, hsa-miR-33a-5p, hsa-miR-33b-5p, hsa-miR-3609, hsa-miR-362-3p, hsa-miR-3622a-3p, hsa-miR-3622b-3p, hsa-miR-367-5p, hsa-miR-3678-3p, hsa-miR-3680-3p, hsa-miR-370-3p, hsa-miR-3714,
hsa-miR-372-3p, hsa-miR-373-3p, hsa-miR-3941, hsa-miR-410-3p, hsa-miR-423-3p, hsa-miR-424-5p, hsa-miR-4260, hsa-miR-4271, hsa-miR-4284, hsa-miR-4320, hsa-miR-4418, hsa-miR-4429, hsa-miR-4463, hsa-miR-4477a, hsa-miR-4487, hsa-miR-450a-2-3p, hsa-miR-4524a-5p, hsa-miR-4524b-5p, hsa-miR-4652-3p, hsa-miR-4725-3p, hsa-miR-4726-3p, hsa-miR-4733-5p, hsa-miR-4747-5p, hsa-miR-4778-5p, hsa-miR-4790-3p,
hsa-miR-4796-3p, hsa-miR-497-5p, hsa-miR-501-3p, hsa-miR-502-3p, hsa-miR-503-5p, hsa-miR-509-3-5p, hsa-miR-509-5p, hsa-miR-510-5p, hsa-miR-512-5p, hsa-miR-5196-5p, hsa-miR-519d-3p, hsa-miR-520a-3p, hsa-miR-520b-3p, hsa-miR-520c-3p, hsa-miR-520d-3p, hsa-miR-520e-3p, hsa-miR-526b-3p, hsa-miR-548ah-5p, hsa-miR-548c-3p, hsa-miR-548l, hsa-miR-548n, hsa-miR-5572, hsa-miR-5590-3p, hsa-miR-5680, hsa-miR-580-5p,
hsa-miR-603, hsa-miR-605-3p, hsa-miR-6072, hsa-miR-6128, hsa-miR-613, hsa-miR-619-3p, hsa-miR-640, hsa-miR-646, hsa-miR-6511a-5p, hsa-miR-6516-5p, hsa-miR-664b-5p, hsa-miR-6731-5p, hsa-miR-6741-3p, hsa-miR-6763-5p, hsa-miR-6764-5p, hsa-miR-6765-3p, hsa-miR-6780b-5p, hsa-miR-6787-3p, hsa-miR-6788-5p, hsa-miR-6790-3p, hsa-miR-6810-5p, hsa-miR-6814-5p, hsa-miR-6818-5p, hsa-miR-6821-3p, hsa-miR-6838-5p,
hsa-miR-6840-3p, hsa-miR-6857-5p, hsa-miR-6878-5p, hsa-miR-6890-3p, hsa-miR-6891-3p, hsa-miR-6893-3p, hsa-miR-7-1-3p, hsa-miR-7-2-3p, hsa-miR-7156-3p, hsa-miR-7843-3p, hsa-miR-7851-3p, hsa-miR-8085, hsa-miR-8485, hsa-miR-873-3p, hsa-miR-9-3p, hsa-miR-93-5p, hsa-miR-95-5p
